Organism: Homo sapiens
Source: HGNC gene groups

Members (2):
- COL15A1 (collagen type XV alpha 1 chain)
- COL18A1 (collagen type XVIII alpha 1 chain)

Gene group: Multiplexin collagens (COL)
References: PMID:8188291, PMID:21421911.
Identifier: HGNC group 2252
Parent terms: subgroup of Collagens (COL)
